Organism: Xenopus laevis
Source: Gene Ontology annotations
Aspect: molecular function
Evidence codes: IEA electronic annotation

Genes annotated directly (2):
- sirt5.L (sirtuin 5 L homeolog): enables, IEA
- sirt5.S (sirtuin 5 S homeolog): enables, IEA

GO term: protein-glutaryllysine deglutarylase activity
Catalysis of the reaction: N(6)-glutaryl-L-lysyl-[protein] + NAD+ + H2O = 2''-O-glutaryl-ADP-D-ribose + nicotinamide + L-lysyl-[protein].
Identifier: GO:0061697
Parent terms: is a NAD-dependent protein lysine deacylase activity
